# GO0060923 cardiac muscle cell fate commitment

Organism: Mus musculus
Source: miEAA, miRWalk GO mature

microRNAs (7):
- mmu-miR-124-3p
- mmu-miR-137-3p
- mmu-miR-153-3p
- mmu-miR-15a-5p
- mmu-miR-16-5p
- mmu-miR-301b-3p
- mmu-miR-363-3p
